SCML4 (Scm polycomb group protein like 4)
Homo sapiens, ChEA3, GTEx co-expression library

Content: the 300 genes whose expression follows the factor's most closely across GTEx samples

Co-expressed genes (300):
ARHGAP45, TBC1D10C, CD2, TAGAP, CD3G, UBASH3A, SIRPG, FGD3, TRAF3IP3, IKZF1, ARHGAP25, DENND1C, RNF166, GMIP, PCED1B-AS1, FMNL1, CD6, PATL2, ARHGAP9, AKNA, IL12RB1, GRAP2, PSTPIP1, CD96, HLA-B,
PIK3R5, ACAP1, LIMD2, TNFSF8, BIN2, AOAH, ITGAL, CD40LG, CD3D, TXK, ZBP1, VAV1, RASAL3, DEF6, WAS, SHISAL2A, LCP2, ITGB2-AS1, CD37, LINC00861, TRAT1, IL2RG, CD3E, ANXA2R, ZNF831,
LINC02481, PARVG, ADAM8, GPSM3, INPP5D, SNX20, GRK6, ZAP70, HBB, ARHGAP4, ITK, MYO1F, GPR171, PLCB2, DPEP2, TSPAN32, NCR1, CASP8, HBA2, SIPA1, HCST, LCK, CORO7, ARHGAP30, CD8B,
DOK2, CCR4, TIGIT, MEFV, APOBR, THEMIS2, ICOS, CEACAM3, LPAR2, CYTH4, PYHIN1, PILRA, FYB1, ZDHHC18, CD5, CD244, KLRK1, PIK3CG, PSMB8-AS1, ARRB2, UNC13D, SAMD3, LINC00528, ARHGEF1, CYBA,
ADGRE3, HLA-C, HSH2D, LAPTM5, SIGLEC7, RAC2, CFP, NCF2, SASH3, RPS6KA1, NLRC3, LRRC25, STK10, CD247, CCR5, RASGRP2, KLRD1, C11orf21, CDC42SE1, PIK3CD, CD300LB, JAK3, RGS19, CD300A, LILRA1,
C16orf54, PTPRC, LST1, LINC02273, GPR65, GZMK, CORO1A, PTPRCAP, ICAM3, FERMT3, EVI2B, RIN3, CD53, STK17B, KLRB1, LSP1, COTL1, IL10RA, LINC00402, PRAM1, LTB, TMIGD2, ITGB2, DOK3, SELPLG,
JAML, TREM1, CNPY3, SIRPB1, RIPOR2, TBX21, HLA-A, CD300LF, ATG16L2, NCF1B, CD7, CASP1, SP110, ITGAX, APBB1IP, C5AR2, IGFLR1, MYD88, RELT, NCF4, TYROBP, RUBCNL, CTSS, DHX34, APOBEC3A,
GAPT, GZMM, USF1, TCF7, CD33, GIMAP2, CARD11, GPR132, S100Z, ZNF101, CYTIP, LINC02325, ISG20, RASGRP4, ZNF394, RNF149, TMEM71, LILRB2, TBXAS1, PARP8, THEMIS, ADGRE2, SIGLEC14, LYN, SAP25,
CYBC1, FCRL6, ARAP1, PADI4, ADGRG3, MFNG, NCF1, RHOG, SIGLEC5, LILRB3, SPI1, CD300C, EFHD2, VNN3P, ITGAM, XPO6, LY9, CLEC4A, PELATON, LILRA2, HCLS1, C5AR1, CEACAM21, SLA2, FASLG,
CARD9, NCF1C, XKR8, CLEC7A, ADGRE5, FCN1, IL27RA, RINL, CACNA1C-AS2, SH2D1A, ARHGDIB, KCNA3, SYK, NCR3, PTPN6, TEPSIN, SHKBP1, SMAP2, HCK, SLC12A9, CSF2RA, LITAF, SOWAHD, CD101, CXCR5,
VASP, C19orf38, CD1D, CTLA4, SLA, PTPRJ, TLR6, FGR, FOXP3, ARL11, SIRPB2, PTPN7, KLRG1, FRAT2, KLRF1, RNASET2, HBD, SYTL3, OSCAR, CPPED1, RIPK3, WIPF1, CMTM7, TCIRG1, ST8SIA4,
IGSF6, R3HDM4, GRK2, ARHGAP15, CRLF3, TMC8, REM2, LINC02361, LINC00954, MCTP2, DENND2D, GMFG, CD8A, ABI3, TUBB1, KLHL6, EMB, IL17RA, LINC00937, DEDD2, SECTM1, NHSL2, NLRC5, CCND3, H3-3A
